Organism: Homo sapiens
Source: Probes & Drugs

Targets (5):
- EP300 (EP300 lysine acetyltransferase): biochemical pActivity 5.36
- EPAS1 (endothelial PAS domain protein 1): cellular pActivity 5.58
- HIF1A (hypoxia inducible factor 1 subunit alpha): biochemical pActivity 5.51; cellular pActivity 5.47
- MDH1 (malate dehydrogenase 1): biochemical pActivity 5.96
- MDH2 (malate dehydrogenase 2): biochemical pActivity 5.2

Compound: LW6
